Disease: developmental and epileptic encephalopathy 87
Species: Homo sapiens
Database: Alliance of Genome Resources disease annotations
Description: A developmental and epileptic encephalopathy characterized by global developmental delay, severely impaired motor and cognitive development, hypotonia, and onset of frequent refractory seizures or infantile spasms between 6 and 15 months of age that has material basis in heterozygous mutation in the CDK19 gene on chromosome 6q21.
Identifier: DOID:0112221
Synonyms: DEE87; early infantile epileptic encephalopathy 87; EIEE87
Parent terms: is a early infantile epileptic encephalopathy; is a autosomal dominant disease; is a developmental and epileptic encephalopathy
Evidence codes: IAGP association of genotype and phenotype; IEA electronic annotation

Associated genes (2):
- CDK19 (cyclin dependent kinase 19): implicated, IAGP | implicated via orthology, IEA based on Cdk8 (Dme)
- CDK8 (cyclin dependent kinase 8): implicated via orthology, IEA based on Cdk8 (Dme)
